# perivitelline fluid

Organism: Danio rerio
Source: Alliance of Genome Resources curated wild-type expression
Aspect: zebrafish anatomy

Extraembryonic fluid that fills the space between the embryo and the chorion.  Provides mechanical cushion, defense from pathogens and helps maintain osmotic balance.

Genes expressed here (1):
- ight (immunoglobulin heavy constant tau): (Cleavage:4-cell, western) PMID:33858963

Identifier: ZFA:0005943
Parent terms: is a extraembryonic structure
